NCI-H441
Homo sapiens, Harmonizome dataset Sanger Dependency Map Cancer Cell Line Proteomics

Link: https://cellmodelpassports.sanger.ac.uk/passports/SIDM00925
Set type: cell line
Association: gene-cell line associations by differential expression of genes across cell lines
Measurement: protein expression by mass spectrometry

Higher abundance (100):
- SERPINB1 (serpin family B member 1)
- ADK (adenosine kinase)
- MVP (major vault protein)
- ASNS (asparagine synthetase (glutamine-hydrolyzing))
- FLOT2 (flotillin 2)
- APRT (adenine phosphoribosyltransferase)
- PAK1 (p21 (RAC1) activated kinase 1)
- CPD (carboxypeptidase D)
- CDA (cytidine deaminase)
- NAPSA (napsin A aspartic peptidase)
- ARRB2 (arrestin beta 2)
- LOC101929615
- GLUL (glutamate-ammonia ligase)
- BCL10 (BCL10 immune signaling adaptor)
- ALDOA (aldolase, fructose-bisphosphate A)
- TPD52 (tumor protein D52)
- FAM3C (FAM3 metabolism regulating signaling molecule C)
- ARFIP1 (ARF interacting protein 1)
- CHMP4B (charged multivesicular body protein 4B)
- LPCAT1 (lysophosphatidylcholine acyltransferase 1)
- TXNDC17 (thioredoxin domain containing 17)
- EIF2B5 (eukaryotic translation initiation factor 2B subunit epsilon)
- RALB (RAS like proto-oncogene B)
- HELZ (helicase with zinc finger)
- TMSB10 (thymosin beta 10)
- BLOC1S6 (biogenesis of lysosomal organelles complex 1 subunit 6)
- QSOX1 (quiescin sulfhydryl oxidase 1)
- SCEL (sciellin)
- CYB5A (cytochrome b5 type A)
- LTA4H (leukotriene A4 hydrolase)
- TP53I3 (tumor protein p53 inducible protein 3)
- MUC1 (mucin 1, cell surface associated)
- CAPNS1 (calpain small subunit 1)
- CCDC6 (coiled-coil domain containing 6)
- DNM1 (dynamin 1)
- BAIAP2L1 (BAR/IMD domain containing adaptor protein 2 like 1)
- PDIA4 (protein disulfide isomerase family A member 4)
- CHMP2B (charged multivesicular body protein 2B)
- NOL3 (nucleolar protein 3)
- ERP29 (endoplasmic reticulum protein 29)
- CD46 (CD46 molecule)
- GORASP2 (golgi reassembly stacking protein 2)
- NAMPT (nicotinamide phosphoribosyltransferase)
- STK39 (serine/threonine kinase 39)
- STS (steroid sulfatase)
- TBL1XR1 (TBL1X/Y related 1)
- FCF1 (FCF1 rRNA-processing protein)
- EZR (ezrin)
- NPEPPS (aminopeptidase puromycin sensitive)
- CRABP2 (cellular retinoic acid binding protein 2)
- USO1 (USO1 vesicle transport factor)
- SPTB (spectrin beta, erythrocytic)
- COL3A1 (collagen type III alpha 1 chain)
- GOLM1 (golgi membrane protein 1)
- TP53 (tumor protein p53)
- IFT27 (intraflagellar transport 27)
- AAMDC (adipogenesis associated Mth938 domain containing)
- LPP (LIM domain containing preferred translocation partner in lipoma)
- ENO1 (enolase 1)
- POLR3C (RNA polymerase III subunit C)
- ESYT2 (extended synaptotagmin 2)
- CAP1 (cyclase associated actin cytoskeleton regulatory protein 1)
- DDAH1 (dimethylarginine dimethylaminohydrolase 1)
- NUDT9 (nudix hydrolase 9)
- CSTB (cystatin B)
- PDXK (pyridoxal kinase)
- CLINT1 (clathrin interactor 1)
- CTSC (cathepsin C)
- FAM20B (FAM20B glycosaminoglycan xylosylkinase)
- MYO6 (myosin VI)
- ARHGEF11 (Rho guanine nucleotide exchange factor 11)
- ALDOC (aldolase, fructose-bisphosphate C)
- PPP1R7 (protein phosphatase 1 regulatory subunit 7)
- POLA1 (DNA polymerase alpha 1, catalytic subunit)
- LACTB2 (lactamase beta 2)
- CAPZA2 (capping actin protein of muscle Z-line subunit alpha 2)
- C1orf116 (chromosome 1 open reading frame 116)
- PACSIN2 (protein kinase C and casein kinase substrate in neurons 2)
- SLIT1 (slit guidance ligand 1)
- TXNRD1 (thioredoxin reductase 1)
- CTTN (cortactin)
- WASH6P (WASP family homolog 6, pseudogene)
- GNPNAT1 (glucosamine-phosphate N-acetyltransferase 1)
- CFAP47 (cilia and flagella associated protein 47)
- SMPDL3B (sphingomyelin phosphodiesterase acid like 3B)
- RAB1A (RAB1A, member RAS oncogene family)
- PTTG1IP (PTTG1 interacting protein)
- SPATS2L (spermatogenesis associated serine rich 2 like)
- ITCH (itchy E3 ubiquitin protein ligase)
- ITFG1 (integrin alpha FG-GAP repeat containing 1)
- SEMA4B (semaphorin 4B)
- TES (testin LIM domain protein)
- GFPT1 (glutamine--fructose-6-phosphate transaminase 1)
- COL1A2 (collagen type I alpha 2 chain)
- VPS37B (VPS37B subunit of ESCRT-I)
- DIP2B (DIP2 acetate--CoA ligase B (putative))
- VN1R110P (vomeronasal 1 receptor 110 pseudogene)
- HMGB3 (high mobility group box 3)
- ARFGAP3 (ARF GTPase activating protein 3)
- SHPK (sedoheptulokinase)

Lower abundance (98):
SCFD2, NUCLEOLINP2, GRPEL2, ANAPC5, ARHGEF7, GNPAT, ALDH1A3, ATF7, CNOT4, AAGAB, RANBP10, XRN2, SENP1, SUGP2, NTNG1, WDR82, ACSF3, MT-ATP8, MTO1, ABCB10, CEP170B, POLRMT, SDR39U1, MRPS2, SNRNP40,
USP47, MKKS, RGS14, TRRAP, GTF3C5, MRPS17, FECH, DDX39A, ZBTB7A, SPNS1, FN3K, TIMP1, FBL, NUP160, PXK, SIGLEC10, YME1L1, CLEC11A, TRA2A, EARS2, RBM15B, NDUFAF4, OPA3, RRP8, RCL1,
PNMA1, PLXNA1, STARD3NL, BAZ1B, RBM42, CBR4, ARVCF, TTC5, UBN1, EPB41L2, GNE, PTPRS, JAGN1, VDAC1, NOP56, NSA2, SLC25A12, ASB7, RPAIN, POLR3A, KRT2, TGFB1, MRPL3, KMT2D, SLC25A11,
LOC101926989, LTV1, MRPS27, MCM3AP, PINX1, RXRA, LYRM7, PHC3, CLIP2, PSMG3, GNAO1, SF3A2, RBM45, ATAD5, NR1I3, ANKS6, ALG1, EXOSC3, LARS2, PPHLN1, DAP3, SRL, ACTR1B
